GABA(A) receptor epsilon (GABRE)
Therapeutic Target Database, literature-reported target

Gene: GABRE
Synonyms: Gamma-aminobutyric acid receptor subunit epsilon; GABA(A) receptor subunit epsilon
Function: GABA, the major inhibitory neurotransmitter in the vertebrate brain, mediates neuronal inhibition by binding to the GABA/benzodiazepine receptor and opening an integral chloride channel.

Drugs by highest clinical status
Investigative: TBPS (blocker (channel blocker))
